Organism: Homo sapiens
Source: Harmonizome dataset HMDB Metabolites of Enzymes
Set type: metabolite
Association: protein-metabolite associations by manual literature curation
Measurement: association by literature curation

Genes (9):
CYP2A6, GABRA1, GABRA2, GABRA3, GABRA4, GABRA5, GABRA6, GRIA2, GRIK2

Gene list: Amobarbital
Link: http://www.hmdb.ca/metabolites/HMDB15440
